# Regulation of Cell Morphogenesis (GO:0022604)

Organism: Homo sapiens
Source: Enrichr library GO Biological Process 2026
Set type: genes annotated to a Gene Ontology biological process
Resource: http://www.geneontology.org/

Genes (15):
- BCL9L (BCL9 like)
- CD44 (CD44 molecule (IN blood group))
- CLDN3 (claudin 3)
- CLDN4 (claudin 4)
- EFNA5 (ephrin A5)
- FERMT2 (FERM domain containing kindlin 2)
- MACF1 (microtubule actin crosslinking factor 1)
- MFSD2A (MFSD2 lysolipid transporter A, lysophospholipid)
- MOV10 (Mov10 RNA helicase)
- MYO9A (myosin IXA)
- NTNG1 (netrin G1)
- NTNG2 (netrin G2)
- PDPN (podoplanin)
- SPARC (secreted protein acidic and cysteine rich)
- VIL1 (villin 1)
